neuron remodeling
Sus scrofa, Gene Ontology annotations

The developmentally regulated remodeling of neuronal projections such as pruning to eliminate the extra dendrites and axons projections set up in early stages of nervous system development.

Identifier: GO:0016322
Synonyms: neuron remodelling; neuronal remodeling
Parent terms: is a neuron maturation
Aspect: biological process
Evidence codes: IBA biological aspect of ancestor; IEA electronic annotation; ISS sequence or structural similarity

Genes annotated directly (3):
- ADGRB3 (adhesion G protein-coupled receptor B3): involved in, IBA
- APP (amyloid beta precursor protein): involved in, ISS
- SCARF1 (scavenger receptor class F member 1): involved in, IBA; IEA

Genes annotated directly: involved in, IEA (6):
EPHA8 C3 ANKS1A RND1 EDNRA C1QA
